GO term: RNA import into mitochondrion
Species: Macaca mulatta
Database: Gene Ontology annotations
Description: The process in which a rRNA, ribosomal ribonucleic acid, is transported from the cytosol into the mitochondrial matrix.
Identifier: GO:0035927
Parent terms: is a RNA transport; is a transmembrane transport
Child terms with annotated genes: tRNA import into mitochondrion (3); rRNA import into mitochondrion (4)
Aspect: biological process
Evidence codes: IEA electronic annotation

Genes annotated directly (1):
- PNPT1 (polyribonucleotide nucleotidyltransferase 1): involved in, IEA

Further genes annotated to more specific terms (6):
- F6SPM3
- H9H2V1
- MRPL18 (mitochondrial ribosomal protein L18)
- TOMM20 (translocase of outer mitochondrial membrane 20)
- TOMM20L (translocase of outer mitochondrial membrane 20 like)
- TST (thiosulfate sulfurtransferase)
